Pathway: TFAP2 (AP-2) family regulates transcription of cell cycle factors
Species: Rattus norvegicus
Database: Reactome, Enrichment Map gene sets
Identifier: R-RNO-8866911.1
Note: members projected from human orthologs

Genes (3):
Kdm5b Tfap2c Myc
